# regulation of protein localization

Organism: Saccharomyces cerevisiae S288C
Source: Gene Ontology annotations
Aspect: biological process
Evidence codes: IBA biological aspect of ancestor; IDA direct assay; IGI genetic interaction; IMP mutant phenotype; IPI physical interaction; NAS non-traceable author statement

Any process that modulates the frequency, rate or extent of any process in which a protein is transported to, or maintained in, a specific location.

Genes annotated directly (28):
- BLI1 (Bli1p): involved in, IMP PMID:23547030; NAS PMID:23547030
- BLS1 (Bls1p): involved in, IMP PMID:23547030; NAS PMID:23547030
- BNI1 (formin BNI1): involved in, IMP (has input KAR9) PMID:10085294; IMP (occurs in cellular bud tip; has input BUD8) PMID:16166638
- BUD14 (protein phosphatase regulator BUD14): involved in, IDA PMID:19217430
- BUD6 (formin-mediated actin nucleation enhancer): involved in, IMP (has input KAR9) PMID:10085294
- CDC28 (cyclin-dependent serine/threonine-protein kinase CDC28): involved in, IMP (happens during mitotic S phase; has input RNR4) PMID:29263158
- CLB6 (B-type cyclin CLB6): involved in, IMP (has input RNR4) PMID:29263158
- CNL1 (Cnl1p): involved in, IMP PMID:23547030; NAS PMID:23547030
- EDE1 (Ede1p): involved in, IMP (has input HRR25) PMID:25625208
- HRR25 (serine/threonine protein kinase HRR25): involved in, IMP (has input CRZ1) PMID:14597664
- KXD1 (Kxd1p): involved in, IMP PMID:23547030; NAS PMID:23547030; IBA
- MAK3 (peptide alpha-N-acetyltransferase MAK3): involved in, IMP PMID:15077113; IMP PMID:15077114; IMP PMID:15911569; IMP (has input GRH1) PMID:17261844
- MSB3 (Rab GTPase-activating protein MSB3): involved in, IMP PMID:22593206; IPI with VPS21 PMID:22593206
- PEA2 (Pea2p): involved in, IMP (has input KAR9) PMID:10085294; IMP (has input BNI1) PMID:11740491; IMP (has input SPA2) PMID:8909546
- PHO80 (Pho80p): involved in, IMP PMID:16455487
- PHO85 (cyclin-dependent serine/threonine-protein kinase PHO85): involved in, IDA PMID:8539622
- RAS2 (Ras family GTPase RAS2): involved in, IMP PMID:15917658
- RHO1 (Rho family GTPase RHO1): involved in, IMP PMID:10893184
- RSP5 (NEDD4 family E3 ubiquitin-protein ligase): involved in, IMP PMID:12867034; IPI with MGA2 PMID:12867034
- SCH9 (serine/threonine protein kinase SCH9): involved in, IMP PMID:19684113
- SNN1 (Snn1p): involved in, IMP PMID:23547030; NAS PMID:23547030
- SPA2 (Spa2p): involved in, IMP (has input KAR9) PMID:10085294; IMP (has input BNI1) PMID:11740491; IMP (has input SSK2) PMID:12857882; IMP (part of cellular hyperosmotic response) PMID:12857882; 4 more
- SUS1 (Sus1p): involved in, IMP PMID:19269973
- VAB2 (Vab2p): involved in, IMP PMID:23547030; NAS PMID:23547030
- VHS1 (putative serine/threonine protein kinase VHS1): involved in, IMP PMID:29249654
- YAR1 (Yar1p): involved in, IMP PMID:22570489; IPI with RPS3 PMID:22570489
- ZDS1 (Zds1p): involved in, IMP PMID:18762578
- ZDS2 (Zds2p): involved in, IGI with ZDS1 PMID:18762578

Complexes and other annotated entities (1):
- BLOC-1 complex: involved in, NAS PMID:23547030

Further genes annotated to more specific terms (51):
DFM1, CLA4, CSE1, GLC7, ESP1, FIG2, CDC65, CDC48, GIN4, SIN4, FUS3, YCK2, SPC2, CDC55, STE24, CDC5, SPO12, NET1, NPL4, TUB2, SPS1, MIX23, CET1, CDC15, DBF2,
TEM1, SCS2, PIK1, SGF73, UFD1, YPI1, BUB2, TOS3, BUL2, YCK1, BNS1, GAL11, NBA1, SLT2, POR1, REF2, SKY1, CBK1, HSF1, SAK1, BUL1, ALY2, CDC7, CSA1, AIM44,
ALY1

Identifier: GO:0032880
Synonyms: regulation of cellular protein localisation; regulation of cellular protein localization; regulation of protein localisation
Parent terms: is a regulation of localization
Regulates: regulates intracellular protein localization
Child terms with annotated genes: regulation of establishment of protein localization (24); regulation of protein localization to nucleus (22); regulation of protein localization to cell division site (7); regulation of protein localization to spindle pole body (4); regulation of protein localization to cell tip (1); regulation of protein localization to mitochondrion (1); negative regulation of protein localization (12); positive regulation of protein localization (24); regulation of protein localization to cell periphery (1); regulation of protein localization to kinetochore (1); regulation of protein localization to membrane (2); regulation of protein localization to chromatin (2)
